Gene set: PMC3060339-emmm0003-0089-SD1.pdf-16-STAT4 STAT4
Species: Homo sapiens
Database: Enrichr library Rummagene transcription factors
Study: PMC3060339
Set type: gene sets mined from supplementary tables of open-access papers
Resource: https://rummagene.com/

Genes (15):
- AFF1 (ALF transcription elongation factor 1)
- ALAS1 (5'-aminolevulinate synthase 1)
- BHLHE40 (basic helix-loop-helix family member e40)
- CREB1 (cAMP responsive element binding protein 1)
- FILIP1L (filamin A interacting protein 1 like)
- HERC3 (HECT and RLD domain containing E3 ubiquitin protein ligase 3)
- KCNH8 (potassium voltage-gated channel subfamily H member 8)
- MRPL1 (mitochondrial ribosomal protein L1)
- MYO1B (myosin IB)
- PPARGC1A (PPARG coactivator 1 alpha)
- PPM1M (protein phosphatase, Mg2+/Mn2+ dependent 1M)
- RHOH (ras homolog family member H)
- SATB1 (SATB homeobox 1)
- STAT4 (signal transducer and activator of transcription 4)
- TBL1XR1 (TBL1X/Y related 1)
